Organism: Rattus norvegicus
Source: SMPDB, Enrichment Map gene sets
Note: members projected from human orthologs

Genes (61):
Rpl23a Rpl13a Rps19 Rps2 Rps15a Rps23 Rpl7 Rpl24 Rps29 Iars1 Rpl23 Rps11 Rpl32 Rpl31 Rpl17 Rpl18a Rpl15 Rpl19 Rpl13 Rpl14 Rps10 Rpl11 Rps26 Rpl18 Rpl28
Rpl35 Rps5 Rpl37 Rpl34 Rpl39 Rps25 Rps14 Rpl27 LOC100360522 Rps20l2 Fau Rpsa Rpl27a Rps17l2 Rps6 Rps3a Rplp0 Rps3 Uba52 Rpl4 Rps8 Rps21 Rpl26 Rack1 Rplp2
Rpl8l1 Rpl3 Rpl10 Rps16l1 Rpl22 Rps27 Rpl30 Rps12 Rps7 Rps18l1 Rpl35a

Pathway: Protein Synthesis: Isoleucine
Identifier: SMP0111872
